GO0097038 perinuclear endoplasmic reticulum
Mus musculus, miEAA, miRWalk GO mature

microRNAs (2):
mmu-miR-149-5p, mmu-miR-7b-5p
